Organism: Schizosaccharomyces pombe
Source: PomBase single-locus phenotype annotations

Genes whose perturbation gives this phenotype (1):
- fml1 (ATP-dependent 3' to 5' DNA helicase): fml1delta (deletion, reporter gene assay) PMID:25414342

Phenotype: increased frequency of meiotic crossover associated with gene conversion
A cellular process phenotype in which the frequency of crossover associated with a gene conversion event during meiotic recombination is increased.
Identifier: FYPO:0005659
Synonyms: increased levels of meiotic crossover associated with a gene conversion event
Parent terms: is a abnormal frequency of meiotic crossover associated with gene conversion
